Organism: Homo sapiens
Source: Gene Ontology annotations
Aspect: molecular function
Evidence codes: IEA electronic annotation

Genes annotated directly (1):
- ALOX12B: enables, IEA

GO term: arachidonate 8(R)-lipoxygenase activity
Catalysis of the reaction: arachidonate + O2 = (5Z,8R,9E,11Z,14Z)-8-hydroperoxyicosa-5,9,11,14-tetraenoate.
Identifier: GO:0047677
Parent terms: is a oxidoreductase activity, acting on single donors with incorporation of molecular oxygen, incorporation of two atoms of oxygen
